megakaryoblast
Homo sapiens, Harmonizome dataset TISSUES Curated Tissue Protein Expression Evidence Scores

The earliest cytologically identifiable precursor in the thrombocytic series, a large cell that matures to form a promegakaryocyte. (BRENDA Tissue and Enzyme Source Ontology, BTO_0001164)

Set type: tissue
Association: protein-tissue associations by integrating evidence from manual literature curation
Measurement: association by literature curation

Genes (524):
ABCF1, ABHD16A, ABI1, ABLIM1, ABLIM3, ACBD3, ACLY, ACSS2, ACTB, ACTG1, ACTN1, ADAM10, ADCY6, ADD1, ADD3, ADRA2A, AGFG1, AHSG, ALAD, ALB, ALDOA, AMPD2, ANK1, ANKIB1, ANKRD12,
ANKS1A, ANXA3, AP1M1, AP3B1, AP3D1, APOA1, APP, APRT, ARHGAP1, ARHGAP35, ARHGAP6, ARHGEF12, ARHGEF2, ARL6IP5, ARPC1A, ARPC2, ARPC3, ARPC5, ASAH1, ASAP1, ASAP2, ATL1, ATP2A3, ATP5PO, ATP8A1,
BAG6, BCKDHA, BCR, BNIP2, BOLA2, BOLA2B, BTK, C3, C9, CALU, CAMK1, CANX, CAP1, CAPN2, CAPZA2, CAPZB, CARD9, CARHSP1, CASS4, CAT, CAVIN2, CCDC6, CCNY, CCT2, CCT4,
CCT6A, CD109, CD151, CD226, CD2AP, CD34, CD36, CD63, CD68, CD9, CDC42EP1, CDKN2D, CDS2, CERS2, CFL1, CGN, CHMP2A, CLASP1, CLIC4, CLIP2, CLPTM1, CLTC, CLU, CMTM6, CNN2,
COASY, COG3, COG5, COPB2, COPS3, COTL1, CSNK2A1, CTIF, CTPS1, CTSA, CTSD, CTTN, CXCL5, CYB5R1, DAD1, DBI, DBN1, DBNL, DCTN2, DCXR, DDT, DDTL, DDX18, DIAPH1, DMTN,
DNAJC5, DNM1, DNM1L, DOCK10, DOK1, DOK3, DSTN, DTD1, DYNLRB1, EBAG9, ECE1, ECH1, EEF1G, EHD1, EHD3, EIF2B5, EIF2S3, EIF3D, EIF4EBP1, EIF4ENIF1, EIF4G1, EIF4G2, EIF4G3, EIF4H, EIF5B,
EMD, EMILIN1, ENDOD1, EPOR, EPS15, ERBIN, ERO1B, ERP44, ESYT1, ETF1, EXOC1, F11R, F5, FAAH, FARSA, FBXL20, FCER1G, FERMT3, FGA, FGB, FGD3, FGG, FHL1, FHOD1, FKBP1A,
FLII, FLNA, FLNC, FRMD4B, FYB1, FYN, G6PD, GAPDH, GAS2L1, GATB, GBF1, GIT1, GLB1, GLDC, GMIP, GNG5, GP1BA, GP1BB, GP5, GP6, GP9, GPD2, GRAP2, GRK2, GSN,
GSTP1, HADHB, HBA1, HBA2, HDGF, HINT1, HLA-A, HPGDS, HPS4, HPSE, HSP90AA1, HSP90AB1, HSP90B1, HSPB1, HSPD1, HSPE1, HTR2A, HTT, HUWE1, HYOU1, IFI35, IFT81, IL33R, IL6ST, IPO7,
IQGAP2, IRS2, ISL1, ITGA2, ITGA6, ITGB3, ITPKB, IVD, JPT1, KALRN, KIF13B, KRT1, KRT12, KSR1, LASP1, LAT, LCP2, LGALS1, LIMA1, LIMS1, LMAN1, LPIN2, LRMDA, LSM14A, LTBP1,
LY6G6D, LY6G6F, LYN, LYPLAL1, MAGED2, MANF, MAP1B, MAP2K2, MAP3K11, MAP3K2, MAP3K5, MAP3K7, MAP4, MAPK1, MAPK13, MAPK14, MAPRE2, MARK2, MATK, MAVS, ME2, MED15, MICALL2, MIF, MINK1,
MLC1, MMRN1, MOB1A, MPIG6B, MSN, MTDH, MTHFD1, MTSS1, MYCBP, MYH9, MYLK, MYO18A, MYO18B, MYO9B, NAGK, NAPA, NCAPG, NCK1, NCK2, NCKIPSD, NDUFA11, NEK2, NHERF1, NOS3, NPHS1,
NPLOC4, NRBP1, NSFL1C, OSBP, OSBPL3, OSTF1, P2RX1, P2RY1, P4HB, PAK2, PCDHA2, PCDHB16, PDAP1, PDCD10, PDCD5, PDE3A, PDE4D, PDHA1, PDIA3, PDLIM1, PDLIM5, PDLIM7, PEAR1, PELO, PFKL,
PGM2, PGRMC1, PKM, PLA2G4A, PLA2G4C, PLOD2, PNP, PPA2, PPBP, PPIA, PPID, PPME1, PPP1CA, PPP1CB, PPP1R12A, PPP1R14A, PPP1R2, PRDX6, PRG4, PRKAA1, PRKAB1, PRKAR1A, PRKAR2A, PRKCA, PRKCB,
PRKCD, PRKCSH, PRMT5, PRR4, PRRC2A, PSEN1, PSMC2, PSMD11, PSMD12, PSMD5, PTDSS2, PTGES3, PTGS1, PTK2B, PTPN12, PTPN7, PYGB, RAB11A, RAB11B, RAB14, RAB1A, RAB27B, RAB31, RAB32, RAB37,
RAB3GAP2, RAB6A, RABEP1, RALA, RALBP1, RAN, RAP1A, RAP1B, RAP2B, RAPGEF2, RARS1, RASA3, RCHY1, REPS1, RETREG2, RGS18, RHOA, RPN2, RPS14, RSU1, RTN1, RUVBL2, S100A4, S100A6, SAMHD1,
SBDS, SCAMP2, SCARF1, SCFD1, SCRN1, SEBOX, SEC13, SEC22B, SELP, SEMA4D, SEPTIN11, SEPTIN2, SEPTIN5, SEPTIN6, SERPINA1, SERPINB1, SERPINC1, SH3GL1, SHANK3, SHC2, SKIC2, SLA, SLC18A2, SLC39A7, SLC6A4,
SLC9A1, SMS, SNAP23, SNORA29, SNTB1, SNX17, SNX3, SORD, SORT1, SPN, SPTB, SPTBN1, SRC, SRGAP3, SRP68, STARD3NL, STIM1, STK10, STK39, STX7, STXBP5, SUGT1, SULT1A3, SULT1A4, SUSD1,
SVIL, SYAP1, SYK, SYNRG, SYTL4, TAGLN2, TAOK1, TBC1D5, TBXA2R, TBXAS1, TC2N, TGFB1, THBS1, TIMP1, TJAP1, TJP2, TKT, TLN1, TM9SF4, TMBIM1, TMEM109, TMEM245, TMEM258, TMEM40, TMSB15A,
TMX1, TNIK, TNS1, TOMM70, TPM3, TPM4, TREML1, TRIP10, TRPC6, TSC1, TSC22D4, TST, TTR, TUBA4A, TUBB1, TUFM, TXNL1, UBA7, UBASH3B, UBE2G1, UBE2K, UBE2V2, UBE4A, USP24, UTY,
VAMP3, VAPB, VASP, VCL, VCP, VDAC1, VDAC2, VPS4B, VWF, WAS, WDR1, YARS1, YWHAB, YWHAE, YWHAG, YWHAH, YWHAQ, YWHAZ, ZC3HAV1, ZDHHC8, ZFPM1, ZNF185, ZW10, ZYX
